# hyper-IgM syndrome type 1

Organism: Homo sapiens
Source: GenCC gene-disease validity submissions

Genes (1):
- CD40LG (CD40 ligand): definitive (x-linked, Ambry Genetics); definitive (x-linked, ClinGen) PMID:1280226 PMID:7678552; strong (x-linked, Labcorp Genetics (formerly Invitae)) PMID:15319456 PMID:15358621; supportive (x-linked, Orphanet)

Identifier: MONDO:0010626
